# NONHSAG036533

Organism: Homo sapiens
Source: miEAA, NPInter precursor

microRNAs (2):
hsa-mir-196a-2, hsa-mir-411
